actin cortical patch organization
Dictyostelium discoideum, Gene Ontology annotations

A process that is carried out at the cellular level and results in the assembly, arrangement of constituent parts, or disassembly of an actin cortical patch, a discrete actin-containing structure found at the plasma membrane in cells, at sites of endocytosis.

Identifier: GO:0044396
Synonyms: actin cortical patch organisation
Parent terms: is a cellular component organization; part of cortical actin cytoskeleton organization
Aspect: biological process
Evidence codes: IBA biological aspect of ancestor

Genes annotated directly (2):
- arcB (actin related protein 2/3 complex, 34 kDa subunit): involved in, IBA
- arpC (actin related protein 3): involved in, IBA
